Organism: Homo sapiens
Source: Harmonizome dataset DISEASES Text-mining Gene-Disease Association Evidence Scores
Set type: disease
Association: gene-disease associations from automated text-mining of biomedical literature
Measurement: association by text-mining

Genes (329):
OPN3, NPPA, FBN1, WRNIP1, ACE, EFS, NPPB, SERPINC1, PPBP, PDZK1IP1, WDR20, TNMD, TNNI3, PRPSAP1, VMAC, CRP, LAX1, FBN2, SELP, MSTO1, PDLIM1, PF4, LDHA, DUOXA1, PHF12,
AVL9, REN, UBR5, PCDH8, CMA1, SSX2IP, NOTCH1, PEX12, VWF, NAA60, F2, IGLV1-47, PRAC1, CS, ADRB1, EXTL3, MYRF, CYREN, ADM, HP, HPR, GJA5, XYLT2, DNAH8, GALNS,
GIN1, TNXB, TNXA, CNMD, MVD, PLAT, LATS2, B3GAT3, CPB1, SEMA6A, ETV3, COL5A2, SERPINF2, TNNT2, PKN2, KCNN1, THBD, MGAM, ELP1, FLNA, AMT, IDS, SRI, SRR, FUT2,
DYNLRB1, PIK3C2A, PIR, DCN, FYRD1, MMP1, S100A5, PLN, MYSM1, PCLAF, MON1A, CILK1, ALYREF, MINK1, TAMALIN, IGLV2-8, TGFBR1, EVC, FOXO4, RPS2, MPG, COL2A1, FAT3, ATP2A2, SSNA1,
TBX2, DCPS, CD59, CTAG2, LSR, MYH6, PFKM, TGFBR2, PPT1, TNF, EDN1, PRRC2A, PSMA1, PTGIR, ALB, HLA-DOB, VKORC1, OR3A1, KMT2A, DHDH, SLN, SH3PXD2B, TPH1, NAAA, DSE,
STAB2, COL11A1, F3, MMP2, FUT3, GJA1, F8, ATF2, CA5B, AGTR1, ITPR3, PAAF1, COX5A, PKD1, CT45A1, HLA-DMA, FBL, YME1L1, PRB3, CDK11A, STK25, MAP9, APLNR, EFNA5, TGFB1,
CKB, ACKR5, IL6, TBX1, FXYD1, ZNF185, SLC6A15, PKD1P6, UBAP1, SLC3A2, AMD1, STK3, IGLV2-14, ITPR1, NOTO, SLC35B2, CNTN3, HLA-DQA1, ROBO4, COL3A1, KLK15, RRM2, MARS1, FBLL1, ADRB2,
IGLV5-48, GNB1, ANO1, SLC8A1, SRSF2, NOVA2, GLG1, TTC34, IGLV9-49, BIN2, CASQ2, SLC6A11, SLC6A7, TUBGCP4, CKM, NOCT, HSPA9, CASQ1, AFG2A, PEPD, IL31RA, ABCC6, AGT, CAPN2, ADO,
GUSB, RELB, STK26, UTS2, AURKAIP1, THRB, HCN4, KRT84, LDHC, RER1, CA2, ESPN, SERPINE1, IL17C, IVD, GAPDH, MMP9, TKT, MDH2, POLB, BLVRA, SLC17A5, CYP2A13, TPM1, BBS2,
ATP2C1, ZFYVE9, TGFB2, MDH1, LTBP3, WNT3, PTK2, MAPT, DCT, RERE, TRIM25, F7, HBA1, ELN, HLA-DPB1, PGRMC1, RRM1, DLG3, RUNX1T1, HOPX, SLC25A16, VCAM1, LTBP2, BAGE2, HBA2,
CABIN1, IGLV3-10, IL33R, TSHR, MAPK9, F10, TRPS1, MMP13, AXL, TNFRSF4, SLK, TRIM21, MB, RSPO1, PLG, GCNT2, IRF6, BMP4, ROM1, KCNJ13, SLC1A5, PKHD1, SMAD3, LOX, CYP21A2,
TGM4, RFX1, FBLN1, SLC6A2, BANF1, IGLL5, RING1, FGB, POMT2, POU2F3, RCAN1, NDUFB9, SCG5, TOB1, FAT1, MMP25, SLC22A5, CTF1, SMPD1, HEY2, NF1, CHAT, EVL, NANP, GSR,
ADORA2A, ADSL, RDX, PHB2, TNFRSF18, OR10K2, PKD2, CYP2A6, TBK1, CLEC3B, RAB27A, SDF4, UBA52, ASXL1, POMT1, GRB2, LY96, DAND5, PHGDH, NPY, OR10T2, NDUFA5, POMGNT1, WEE1, MMP3,
PTGDR, TIMP4, MMP14, SIRPA

Gene set: mitral valve disease
